Signature: Breast_Onda04_21genes_downSurvival
Species: Homo sapiens
Database: GeneSigDB
Description: Table 5  Up-regulated genes in the deceased group  according to microarray analysis 
Tissue: Breast
Study organism: Human
Platform: Custom cDNA Array
Source paper: PMID 15235906, Table51

Genes (10):
ADIRF, ARPC4, GPX8, HSP90AA1, LDHA, MDH1, MLYCD, NDUFB3, PDIA3, SNX12
